Organism: Homo sapiens
Source: Enrichr library HuBMAP ASCT plus B augmented w RNAseq Coexpression
Set type: marker genes of a cell type
Resource: https://hubmapconsortium.github.io/ccf-asct-reporter/

Genes (99):
- TRAV21 (T cell receptor alpha variable 21)
- TRAV9-2 (T cell receptor alpha variable 9-2)
- LCK (LCK proto-oncogene, Src family tyrosine kinase)
- TRAV8-3 (T cell receptor alpha variable 8-3)
- CD8B (CD8 subunit beta)
- GZMA (granzyme A)
- CD247 (CD247 molecule)
- TIGIT (T cell immunoreceptor with Ig and ITIM domains)
- TRBV3-1 (T cell receptor beta variable 3-1)
- ITK (IL2 inducible T cell kinase)
- TRAV1-2 (T cell receptor alpha variable 1-2)
- TRAV13-2 (T cell receptor alpha variable 13-2)
- ZNF831 (zinc finger protein 831)
- IL2RB (interleukin 2 receptor subunit beta)
- THEMIS (thymocyte selection associated)
- CD7 (CD7 molecule)
- CD3D (CD3 delta subunit of T-cell receptor complex)
- GZMK (granzyme K)
- CD2 (CD2 molecule)
- TRBV29-1 (T cell receptor beta variable 29-1)
- GIMAP5 (GTPase, IMAP family member 5)
- CD96 (CD96 molecule)
- TRAV26-1 (T cell receptor alpha variable 26-1)
- TNFSF8 (TNF superfamily member 8)
- GZMM (granzyme M)
- GBP5 (guanylate binding protein 5)
- TRBV7-2 (T cell receptor beta variable 7-2)
- SIRPG (signal regulatory protein gamma)
- TRBV6-2 (T cell receptor beta variable 6-2)
- TRAT1 (T cell receptor associated transmembrane adaptor 1)
- CD5 (CD5 molecule)
- CD40LG (CD40 ligand)
- TRBV19 (T cell receptor beta variable 19)
- TRBV7-9 (T cell receptor beta variable 7-9)
- FCRL6 (Fc receptor like 6)
- TRGV10 (T cell receptor gamma variable 10 (non-functional))
- TRDV1 (T cell receptor delta variable 1)
- ZAP70 (zeta chain of T cell receptor associated protein kinase 70)
- TRAV12-3 (T cell receptor alpha variable 12-3)
- TRAV4 (T cell receptor alpha variable 4)
- P2RY10 (P2Y receptor family member 10)
- TRBV9 (T cell receptor beta variable 9)
- TRAV13-1 (T cell receptor alpha variable 13-1)
- TRBV27 (T cell receptor beta variable 27)
- SELL (selectin L)
- TRGC2 (T cell receptor gamma constant 2)
- TRBV18 (T cell receptor beta variable 18)
- ICOS (inducible T cell costimulator)
- CTSW (cathepsin W)
- CTLA4 (cytotoxic T-lymphocyte associated protein 4)
- TRBV2 (T cell receptor beta variable 2)
- NCR3 (natural cytotoxicity triggering receptor 3)
- CD8A (CD8 subunit alpha)
- TRBV5-1 (T cell receptor beta variable 5-1)
- ZNF683 (zinc finger protein 683)
- TRAV8-4 (T cell receptor alpha variable 8-4)
- TRBV7-8 (T cell receptor beta variable 7-8)
- NKG7 (natural killer cell granule protein 7)
- GZMB (granzyme B)
- TRBV4-1 (T cell receptor beta variable 4-1)
- TRBV6-1 (T cell receptor beta variable 6-1)
- XCL2 (X-C motif chemokine ligand 2)
- TRAV3 (T cell receptor alpha variable 3)
- CD6 (CD6 molecule)
- TRAV17 (T cell receptor alpha variable 17)
- TRBC2 (T cell receptor beta constant 2)
- SH2D1A (SH2 domain containing 1A)
- CD3G (CD3 gamma subunit of T-cell receptor complex)
- TRAV12-1 (T cell receptor alpha variable 12-1)
- TRBV6-5 (T cell receptor beta variable 6-5)
- TRBV5-6 (T cell receptor beta variable 5-6)
- GZMH (granzyme H)
- TRBV20-1 (T cell receptor beta variable 20-1)
- CD3E (CD3 epsilon subunit of T-cell receptor complex)
- TRAV29DV5 (T cell receptor alpha variable 29/delta variable 5)
- TRAC (T cell receptor alpha constant)
- PRF1 (perforin 1)
- CST7 (cystatin F)
- CXCR3 (C-X-C motif chemokine receptor 3)
- GRAP2 (GRB2 related adaptor protein 2)
- JAML (junction adhesion molecule like)
- GNLY (granulysin)
- TRBC1 (T cell receptor beta constant 1)
- GPR171 (G protein-coupled receptor 171)
- TRAV12-2 (T cell receptor alpha variable 12-2)
- TRAV14DV4 (T cell receptor alpha variable 14/delta variable 4)
- UBASH3A (ubiquitin associated and SH3 domain containing A)
- TBX21 (T-box transcription factor 21)
- TRAV8-2 (T cell receptor alpha variable 8-2)
- TRAV19 (T cell receptor alpha variable 19)
- KLRB1 (killer cell lectin like receptor B1)
- TRDC (T cell receptor delta constant)
- IL18RAP (interleukin 18 receptor accessory protein)
- PYHIN1 (pyrin and HIN domain family member 1)
- TRBV5-4 (T cell receptor beta variable 5-4)
- TRAV8-6 (T cell receptor alpha variable 8-6)
- GIMAP7 (GTPase, IMAP family member 7)
- CD28 (CD28 molecule)
- FASLG (Fas ligand)

Gene list: T Cytotoxic Cell (id:584)
